# beta-Dextrin

Organism: Homo sapiens
Source: DSigDB
Evidence: text mining of abstracts

Genes named with it (12):
- ACHE (acetylcholinesterase (Yt blood group)): PMID 19961920, 23621036, 23201439, 23123247, 20685474, 22238531
- ALB (albumin): PMID 24507335, 19880306, 19874920, 20502947, 22043937, 20417319
- AMY2A (amylase alpha 2A): PMID 20036722, 19941088, 23964451, 23964451, 19707756, 20594613
- BBS9 (Bardet-Biedl syndrome 9): PMID 20135708, 20432230, 20235132, 20719581, 21563681
- CDT1 (chromatin licensing and DNA replication factor 1): PMID 20347897, 21463219, 21463219, 22904630, 23580932
- CYLD (CYLD lysine 63 deubiquitinase): PMID 20417674, 23279938, 21237259, 20036912, 22887797, 20189641
- DSC2 (desmocollin 2): PMID 20681641, 24199561, 20217464, 22734425, 20724232, 21547670
- IL2 (interleukin 2): PMID 22797827, 22797827, 22084730, 20039299, 24929014
- LYZ (lysozyme): PMID 23344194, 20730764, 19727834, 22043937, 20417319
- POMGNT2 (protein O-linked mannose N-acetylglucosaminyltransferase 2 (beta 1,4-)): PMID 24361954, 22639368, 20594159, 22949876, 22832987, 22644644
- SLC25A16 (solute carrier family 25 member 16): PMID 20674928, 21467677, 20575064, 20564381, 23781847, 22226681
- TBX1 (T-box transcription factor 1): PMID 20359199, 20603143, 24316584, 21438042, 20685481, 23763135
